Transcription factor: AHR (aryl hydrocarbon receptor)
Species: Homo sapiens
Database: ChEA3 tissue library, endocrine glands
Content: genes co-expressed with the factor in samples of this tissue

Co-expressed genes (300):
RALGAPA1P1, RP11-272L13.4, CRYZP1, ZBTB10, REV3L, DYRK3, RP11-235P11.1, RP4-814D15.1, ARRDC3, PTGS2, NPAT, RAD17P2, PTAR1, MAGEA12, ARHGAP5, ZBTB11, PCDH10, RP11-30H9.1, RAB8B, MYH13, MAGEC2, MKLN1, PWWP2A, FAM111B, CHD1,
SUCLA2P2, SOCS4, GPNMB, NAMPTP1, PHB1P12, MAGEA3, SLC19A2, CTBP2P8, PTGER4, RBM15, RP11-272L13.2, TIPARP, NCR3LG1, ZNF805, CD70, RP11-406H23.5, ZNF398, KLHL11, HNRNPA1P29, RBL1, MAGEA1, SLC39A14, FERMT2, KRT18P54, PDHA1P1,
MAGEA2B, H4C14, RP11-225N10.3, MDFIC, SRPK2, PCSK1, AMD1, AKAP9, GPR3, CELF1, RP3-407E4.4, MAPK6P3, GNA13, RLIM, MAGEA2, HIF1A, MCM7, ZNF441, SGPP1, AC002075.3, CXCL2, EPHA5, AC073091.2, MMP16, RCOR1,
ZNF680P1, RP11-959I15.1, LAMP2, MBNL1, ZNF887P, PPP1R3C, HNRNPA1P68, GCNT1P2, NUFIP2, NAMPT, TET1P1, MRPS18BP2, HAPLN1, PPP1R12A, NOTCH2, DPYD, RP11-330M2.4, IFRD1, NF1P4, MAGEA9B, TYRO3P, GNAT3, HACD2, RP11-74D7.1, HBP1,
MTND4P32, UHRF2, GNG12, CTB-152G17.5, RP11-1070B7.2, RP11-160A9.3, RP1-106C24.1, CTD-2540L5.9, CLDND1, EGFL6, RP11-59E19.3, KCNG3, ZNF627, NDUFB8P1, CPD, LBP, RP11-18B3.2, OTOGL, VMA21, DUTP2, LIN7C, DSCR4, HES4, TRPC4, FNDC3B,
FEM1C, H2AC16, ADCY8, COX6A1P2, ISL2, RPS6KA3, CFHR3, RP11-447G11.1, ZC3H12A, PAICSP1, SHOX2, CSAG1, H1-4, RP11-1070B7.3, MTND5P26, ADM, RP11-393I2.2, ARF1P3, XRCC2, KRT12, AC018463.4, ZNF700, RRAGD, ZNF146, B3GNT5,
CXADR, XRCC3, PNP, EREG, STRIP2, OCLM, PDE12, ULBP3, FRYL, PTGER2, TAS2R18P, RP11-680G24.4, PAGE2, USP36, RNF175, H2AC15, KRTAP19-1, RP11-950K24.2, ZNF460, RP1-224A6.8, MET, CTDSPL2, H4C4, NUP58, RP11-259G18.2,
YWHAG, H2AC11, ADAM20, ARRDC4, RP11-390P2.2, TMPPE, SEPTIN7P6, SMURF1, H2BC17, ITPRIP, TFRC, MTCYBP32, MFAP3, MUSK, DSCR8, PTPRO, FBXO32, ZNF415P1, HRK, LCORL, KRT75, VDAC1P12, MTPN, BAZ1B, RFPL4AP3,
ZNF367, LYST, RAB9BP1, ZNF695, TPMTP2, RSPO3, CBL, HMGB1P14, ZNF184, SMCHD1, VCX3A, ZNF433, RP11-1174L13.2, H2BP1, DTL, RP1-168P16.3, RELL1, ATAD2, SPAG9, RYKP1, ZNF136, RP11-114M5.1, ZSWIM6, INSYN2A, KLF10,
RP11-39C10.1, RASAL2, KLHL26, CTD-2017C7.3, RP11-560A7.1, PVR, NUP153, EZH2, USP37, OBP2A, EFL1P2, ZNF800, H3C7, OR52E6, ZNF878, RIMBP3C, TXNDC16, AP1S2, PAQR3, PTP4A1P3, TMEM59L, HIVEP2, LIN54, RP11-601H16.1, HECA,
TSPAN8, SPIRE1, NOTCH2NLA, HOXA11, NBPF26, HDGFL1, RPL23AP30, PCDH20, RP11-144H23.2, ZBTB34, RP11-173G21.1, PAGE5, BRAF, PCDH7, RBM24, ZNF35, RNGTTP1, C9orf153, AC004980.10, VCX3B, GREB1L, H3C3, RRN3, RP11-156P1.2, EIF4EP1,
AC023128.2, CEND1, RPL21P121, AC011242.5, SYT1, POLR3D, GARRE1, CBX5P1, ADAM17, CTD-2522E6.4, FAP, CHD8, MTCO2P19, H2AC18, CSF1, ZNF625-ZNF20, TNC, AC004980.7, KLHL15, SERPINB2, SPMIP2, ZNF473, RP11-665C16.1, RP11-335E8.1, ARL5B
